Organism: Homo sapiens
Source: Probes & Drugs

Targets (4):
- CHRNA3 (cholinergic receptor nicotinic alpha 3 subunit): blocker
- CHRNA4 (cholinergic receptor nicotinic alpha 4 subunit): blocker
- CHRNA7 (cholinergic receptor nicotinic alpha 7 subunit): allosteric modulator; biochemical pActivity 5.96; cellular pActivity 6.22
- CYP2D6 (cytochrome P450 family 2 subfamily D member 6 (gene/pseudogene)): biochemical pActivity 5.7

Compound: A-867744
